Organism: Homo sapiens
Source: DSigDB
Evidence: approved drug, PubChem bioassay activity

Targets (6):
- UGT1A4 (UDP glucuronosyltransferase family 1 member A4): Km 42.0 uM
- UGT2B7 (UDP glucuronosyltransferase family 2 member B7): Km 21.0 uM
- NPC1L1 (NPC1 like intracellular cholesterol transporter 1)
- CACNA1H (calcium voltage-gated channel subunit alpha1 H)
- NPSR1 (neuropeptide S receptor 1): Potency 5.0119 uM
- PPARG (peroxisome proliferator activated receptor gamma)

Compound: Ezetimibe
